HP_ABNORMAL_URINE_CYTOLOGY
Homo sapiens, MSigDB 2026.2.Hs, Human Phenotype Ontology

Abnormal urine cytology. An anomalous finding in the examination of the urine for cells. [HPO_CONTRIBUTOR:Eurenomics_ewuehl]

Exact source: HP:0012614

Members (198):
ACP5 ACSL4 ADAMTS13 AGGF1 AGXT ALG5 ALG9 AMMECR1 APOA1 APOA4 APRT BANK1 BCOR BICC1 BLK BNC2 BRCA2 C3 C4A C4B CD109 CD2AP CD46 CD81 CFB
CFH CFHR5 CFI CLCN5 CLDN16 CLDN19 CLEC7A COL4A1 COL4A3 COL4A4 COL4A5 COL4A6 COL6A1 CR2 CTLA4 CTNS CTR9 CUBN DGKE DIS3L2 DLST DNAJB11 DNASE1 DNASE1L3 DNMT3A
DPH1 EPAS1 ETS1 F10 F2 F5 F8 F9 FAN1 FCGR2B FCGR2C FCGR3B FGA FH FIP1L1 FN1 GANAB GATA3 GBA1 GLA GP1BA GP1BB GP9 GPC3 GRHPR
H19 HBB HLA-B HLA-DPA1 HLA-DPB1 HLA-DRB1 HMOX1 HNF1B HOGA1 HPRT1 IFT140 IGHG1 IL10 IL17F IL17RA IL17RC INF2 IRAK1 IRF2BP2 IRF5 ITGA2 ITGA2B ITGA6 ITGAM ITGB3
ITGB4 JAZF1 KANK2 KCNE5 KIAA0319L KIF1B LAMB2 LARS2 LMAN1 LMNB2 LMX1B LPIN2 MAX MCCC1 MCFD2 MDH2 MECP2 MMACHC MYO1E NABP1 NEK8 NF1 NOS1AP NOTCH2 NPHP3
NPM1 NUMA1 NUP133 NUP85 NUP93 OAS2 OCRL P4HA2 PAX2 PBX1 PDCD1 PFKM PIK3CA PKD1 PKD2 PLD4 PML POU6F2 PPFIA3 PRDX1 PRKAR1A PRODH2 PRTN3 PTPN22 PXK
RARA REST RET SAT1 SCARB2 SDHA SDHAF2 SDHB SDHC SDHD SEC61A1 SERPINF2 SLC22A12 SLC25A11 SLC2A9 SLC34A2 SLC37A4 SLC5A1 SLC7A7 SMARCAL1 SPP1 SPRY2 SPTBN1 SREBF1 STAT3
STAT4 STAT5B STIM1 TBL1XR1 THBD TLR7 TMEM127 TNFAIP3 TNFSF4 TNIP1 TRAF3IP2 TREX1 TRIM28 TRIP13 TSC1 TSC2 UBE2L3 UMOD UMPS VHL WT1 YAP1 ZBTB16
